Organism: Bos taurus
Source: Gene Ontology annotations
Aspect: biological process
Evidence codes: IEA electronic annotation; ISS sequence or structural similarity

Genes annotated directly (1):
- GRK2 (G protein-coupled receptor kinase 2): involved in, ISS; IEA

GO term: positive regulation of intraciliary retrograde transport
Any process that activates or increases the frequency, rate or extent of intraciliary retrograde transport.
Identifier: GO:1905801
Synonyms: positive regulation of intraflagellar retrograde transport; up regulation of intraciliary retrograde transport; up regulation of intraflagellar retrograde transport; up-regulation of intraciliary retrograde transport; up-regulation of intraflagellar retrograde transport; upregulation of intraciliary retrograde transport
Parent terms: is a positive regulation of intracellular transport; is a regulation of intraciliary retrograde transport
Regulates: positively regulates intraciliary retrograde transport
